positive regulation of dopamine secretion (GO:0033603)
Mus musculus, miEAA, GO Annotations indirect mature

microRNAs (21):
mmu-miR-340-5p, mmu-miR-421-5p, mmu-miR-182-3p, mmu-miR-758-3p, mmu-miR-124-3p, mmu-miR-34a-5p, mmu-miR-27b-3p, mmu-miR-210-3p, mmu-miR-15a-5p, mmu-miR-149-5p, mmu-miR-7b-5p, mmu-miR-17-5p, mmu-miR-19b-3p, mmu-miR-24-3p, mmu-miR-1958, mmu-miR-140-5p, mmu-miR-181a-5p, mmu-miR-301b-3p, mmu-miR-34b-5p, mmu-miR-9-5p, mmu-miR-324-3p
